obstructive sleep apnea
Homo sapiens, Alliance of Genome Resources disease annotations

A sleep apnea that is characterized by repeated collapse and obstruction of the upper airway during sleep, which results in reduced airflow (hypopnea) or complete airflow cessation (apnea), oxygen desaturation, and arousals from sleep.

Identifier: DOID:0050848
Synonyms: obstructive sleep apneas; obstructive sleep apnea syndrome; OSAHS; Sleep Apnea Hypopnea Syndrome; upper airway resistance sleep apnea syndrome
Parent terms: is a sleep apnea
Evidence codes: IAGP association of genotype and phenotype; IDA direct assay; IEA electronic annotation; IEP expression pattern

Associated genes (55):
- PTX3 (pentraxin 3): marker, IEP PMID:28960823
- GC (GC vitamin D binding protein): implicated, IAGP PMID:30782293
- ADORA1 (adenosine A1 receptor): implicated via orthology, IEA based on Adora1 (Rno)
- HBB (hemoglobin subunit beta): implicated, IDA PMID:19774216
- LBP (lipopolysaccharide binding protein): marker, IEP PMID:24276451; IEP PMID:29843666
- CXCL6 (C-X-C motif chemokine ligand 6): marker, IEP PMID:15988615
- SFTPB (surfactant protein B): marker, IEP PMID:25953386
- EDNRA (endothelin receptor type A): marker via orthology, IEA based on Ednra (Rno) | implicated, IAGP PMID:20083432
- NGF (nerve growth factor): marker, IEP PMID:17667845
- GHRH (growth hormone releasing hormone): marker, IEP PMID:16750036
- BMP7 (bone morphogenetic protein 7): implicated via orthology, IEA based on Bmp7 (Mmu)
- CYSLTR2 (cysteinyl leukotriene receptor 2): marker, IEP PMID:18490405
- MUC1 (mucin 1, cell surface associated): marker, IEP PMID:19336590
- CYSLTR1 (cysteinyl leukotriene receptor 1): marker, IEP PMID:18490405
- SERPINE1 (serpin family E member 1): marker, IEP PMID:18330639
- ACE (angiotensin I converting enzyme): marker via orthology, IEA based on Ace (Rno) | implicated, IAGP PMID:19482546; IAGP PMID:20182789
- ABCB1 (ATP binding cassette subfamily B member 1): marker via orthology, IEA based on Abcb1a (Rno), Abcb1b (Rno)
- TNF (tumor necrosis factor): marker, IEP PMID:20846669; IEP PMID:14633242 | implicated, IAGP PMID:19022640
- LTC4S (leukotriene C4 synthase): marker, IEP PMID:25211287
- TNFRSF1A (TNF receptor superfamily member 1A): marker, IEP PMID:19148690
- HP (haptoglobin): marker, IEP PMID:19566894
- IL10 (interleukin 10): marker via orthology, IEA based on Il10 (Rno)
- IL33R (interleukin 33 receptor): marker, IEP PMID:28960823
- IL6 (interleukin 6): marker, IEP PMID:20668869
- IL1B (interleukin 1 beta): marker via orthology, IEA based on Il1b (Rno) | marker, IEP PMID:20040038
- NOS2 (nitric oxide synthase 2): marker, IEP PMID:18413499; IEP PMID:18098375
- CYBA (cytochrome b-245 alpha chain): marker, IEP PMID:20367952
- VDR (vitamin D receptor): implicated, IAGP PMID:30782293
- LEPR (leptin receptor): implicated, IAGP PMID:18204169
- LEP (leptin): marker, IEP PMID:18606530
- CRP (C-reactive protein): implicated, IDA PMID:21493247
- GHSR (growth hormone secretagogue receptor): marker via orthology, IEA based on Ghsr (Rno)
- HMOX1 (heme oxygenase 1): marker, IEP PMID:17511582
- NTRK1 (neurotrophic receptor tyrosine kinase 1): marker, IEP PMID:17667845
- ADRB1 (adrenoceptor beta 1): implicated, IAGP PMID:20948559
- BDNF (brain derived neurotrophic factor): implicated, IDA PMID:16061712
- NR3C1 (nuclear receptor subfamily 3 group C member 1): marker, IEP PMID:15611350
- ICAM1 (intercellular adhesion molecule 1): marker, IEP PMID:20004360
- PTGS2 (prostaglandin-endoperoxide synthase 2): marker, IEP PMID:18413499
- CTSS (cathepsin S): marker, IEP PMID:33062070
- GHRL (ghrelin and obestatin prepropeptide): marker via orthology, IEA based on Ghrl (Rno)
- CCL2 (C-C motif chemokine ligand 2): marker, IEP PMID:20855682
- CCL5 (C-C motif chemokine ligand 5): marker, IEP PMID:20847078
- SLC6A4 (solute carrier family 6 member 4): implicated, IAGP PMID:19014073
- RELA (RELA proto-oncogene, NF-kB subunit): marker, IEP PMID:17013605
- APP (amyloid beta precursor protein): marker, IEP PMID:35504110
- PLA2G7 (phospholipase A2 group VII): marker, IEP PMID:21698055
- NRG1 (neuregulin 1): implicated, IAGP PMID:25325441
- HCRT (hypocretin neuropeptide precursor): marker, IEP PMID:15627867
- MMP9 (matrix metallopeptidase 9): marker, IEP PMID:20836084 | implicated, IDA PMID:19652426
- NOS3 (nitric oxide synthase 3): implicated, IAGP PMID:18651156 | marker, IEP PMID:20159829; IEP PMID:16806535; IEP PMID:18413499
- MAPT (microtubule associated protein tau): marker, IEP PMID:35504110
- EDN1 (endothelin 1): marker via orthology, IEA based on Edn1 (Rno) | implicated, IAGP PMID:18580062 | marker, IEP PMID:17198911
- IL33 (interleukin 33): marker, IEP PMID:28960823
- TARDBP (TAR DNA binding protein): marker, IEP PMID:38104368

Shown not to apply (1):
- SLC6A4 : not implicated, IAGP PMID:15867649; IAGP PMID:16215942
